Organism: Mus musculus
Source: miEAA, GO Annotations indirect mature

microRNAs (17):
- mmu-miR-3058-5p
- mmu-miR-3572-3p
- mmu-miR-292a-5p
- mmu-miR-741-3p
- mmu-miR-9-5p
- mmu-miR-546
- mmu-miR-297a-5p
- mmu-miR-122-5p
- mmu-miR-5113
- mmu-miR-200a-3p
- mmu-miR-298-5p
- mmu-miR-709
- mmu-miR-290a-5p
- mmu-miR-3087-3p
- mmu-miR-19b-3p
- mmu-miR-141-3p
- mmu-miR-34b-5p

microRNA set: positive regulation of granulocyte macrophage colony-stimulating factor production (GO:0032725)
